Transcription factor: ZNF701 (zinc finger protein 701)
Species: Homo sapiens
Database: ChEA3 tissue library, cervix
Content: genes co-expressed with the factor in samples of this tissue

Co-expressed genes (300):
ZNF267, P2RX7, ZNF385C, NSUN3, MT1M, MT1A, SNAP23, QTMAN, MT1X, MAGI2, NMNAT1, HSD17B13, SLC9A9, SRARP, RPS18P9, IRAK3, DPH3, ZNF626, LILRB5, ADAMTS7P4, ZNF433, PTPRVP, ZNF596, CCDC162P, RP11-260N14.1,
ANXA4, LILRA2, HOATZ, LAP3, ZNF599, ZNF708, TPTE2P2, RRN3P1, RP11-64C12.3, PLD5, SNAPC1, C16orf95, RP11-705C15.2, KLHL6, LRRC74BNL, ICA1, COX16, APOBEC3G, MGAM, CYP17A1, ZNF585A, SLC8A1, ARAP2, RASGRP3, SMIM26,
RASGEF1B, TSLP, LYPLAL1, FRRS1L, BAZ2B, ZNF681, RIT1, FAM74A4, ZNF536, TIAM2, RSU1, MTND2P12, MEF2C, GRIN2B, MED4, CENPBD1P, CFAP92, AK9, RPL23AP58, ELOC, SIGLEC5, LILRA4, TFEC, SPECC1L-ADORA2A, PLBD1,
PHF11, LMNTD1, PLEKHO1, CLIC2, FABP5, FCER1G, TNFRSF13B, ZSCAN5A, SPINK1, LAT, TMEM258, GVINP1, RP11-190C22.1, RRN3P2, EAF1, PRDM2, ZNF208, NHSL2, ZNF93, MT1G, CTC-338M12.13, TLR2, CYP4F8, RNASE2, FCRL2,
CTTNBP2NL, JMJD1C, CHMP4A, NBDY, ELMO1, RP11-465B22.3, FAM161B, LILRA6, IL2RG, STK17B, HDX, CASP1, NCKAP1L, CLVS1, MORC3, ADAP2, PLEKHM3, LARP7, PBOV1, Z97634.3, RP11-346I3.2, MPEG1, MRPS18C, SLC25A53, TANK,
RAB8B, MMP10, PNPLA8, RPL21P126, ING3, GABARAP, CATIP, ENTPD1, CD48, SYNE4, RP11-139K1.2, ZFAND2A, PAIP2, MAN1C1, LRRC49, C7, AC016739.2, SLC25A21, CUBN, PARP11, SLC31A2, PTCHD1, ZNF813, ZNF43, RP5-1118D24.2,
ZEB2, AC093642.5, SNX10, LLPH, IRAG2, DDX25, MRPS36P1, CDC42EP3, ZNF844, SAMD5, BMPR1B, RP11-203F10.6, CCL22, TAC4, ITSN2, KCNJ15, RBM22P2, DNAJB13, FLT1, SLAMF7, ZNF91, AC090498.1, OR7E37P, LAMTOR3, RP11-466F5.6,
ELF1, PKD2L2, RP11-597G23.1, ZNF345, RP11-255H23.2, RPS18P12, SHISAL2A, ROCK1, RASSF2, RP11-310N16.1, RPS3AP22, TRAC, IL2RA, ANKRD22, RP11-1348G14.1, FNIP2, HAVCR2, TMEM35B, GNG2, HLA-F, LRIF1, SDAD1P1, TMEM191C, CLEC12A, RPS4XP6,
RPL23AP65, APOBEC3D, LASP1NB, SEM1, ST3GAL6, TUT7, RPL21P11, CYLD, APOC1, HTR2A, RPL10P1, TNFSF14, GPR65, TF, MTRNR2L3, RP11-259P15.1, PDXDC2P, UBBP4, IL16, TSGA13, CPQ, RP11-382D8.5, OSER1, CLEC4E, PLEK,
RP11-809N15.3, SERPINA1, NUMB, IFNAR2, ZNF649, FGR, FCAR, SLAMF9, TMEM144, C1orf54, LY96, CLEC4D, C21orf91, TMOD3, TET2, TPH1, AC069542.1, DNAAF4, ACKR2, SPP1, SNUPN, MSR1, ZKSCAN7, ZNF788P, FUT9,
IAH1, ZNF665, PGF, RP11-44F14.1, WASHC2C, CDC26, ART4, CYB5A, FSIP1, SFR1, DUSP19, LPXN, AP000281.1, DNAJB6, RNF141, SCN11A, MISFA, EFCAB12, AC016708.2, AC004980.9, RP11-461G12.2, NEDD4L, IZUMO1, CXCL14, ZNF347,
RP3-468K18.5, TSPAN10, CALHM6, SP140, HTR7P1, ADGRE3, RP11-435I10.4, ZPR1, TMEM50B, CHST6, CCDC146, F13A1, SHOC2, AC105339.1, KGD4, RAB21, PDE4DIP, AMY1A, YPEL5, SLC9A4, RP11-75L1.2, MYRIP, ZNF790, GASK1B, FPR3
